Organism: Caenorhabditis elegans
Source: Gene Ontology annotations
Aspect: molecular function
Evidence codes: IEA electronic annotation

Genes annotated directly (1):
- cel-1 (mRNA guanylyltransferase): enables, IEA

GO term: mRNA 5'-triphosphate monophosphatase activity
A 5'-end triphospho-[mRNA] + H2O = a 5'-end diphospho-[mRNA] + H+ + phosphate.
Identifier: GO:0140818
Synonyms: mRNA 5'-phosphatase activity
Parent terms: is a polynucleotide 5'-phosphatase activity; is a pyrophosphatase activity; is a catalytic activity, acting on RNA
